rno05332 Graft versus host disease
Rattus norvegicus, miEAA, miRWalk Pathways mature

microRNAs (1):
rno-miR-21-5p
